Transcription factor: AMH (anti-Mullerian hormone) (part 1 of 2)
Species: Homo sapiens
Database: TFLink, small- and large-scale evidence

Targets (3950):
SMAD7, CRNKL1, SUCO, UBE2C, CCDC148, EIF2B5, SUV39H1, NKAIN2, TCP11L2, CAPRIN2, SERBP1, TNFRSF10C, PEX1, TRGV3, TSSC4, ZNF407, PAX5, DDX55, PPP4R3C, SESN3, CRELD1, NFKBIA, PAF1, POPDC2, CYB5R5,
PUS10, CIT, COQ8B, CD99L2, MED29, CTNNA1, CENPQ, APEX2, DAD1, SRGAP1, CAPRIN1, OTUD1, TGFBR3, NUP88, PIAS1, GTF2H5, FAM120A, ZNF283, WAPL, SCML1, SEC24C, GCHFR, TBC1D5, APBB2, PPEF1,
HSPA4, PCDH15, SLC36A1, PARP15, OLA1, NINL, ZNF451, HELQ, DPP3, KLRG1, TPX2, CD36, ATL2, SYCP2, FBXW2, ZSCAN25, TMEM72, ARMH1, THUMPD2, MLST8, KDM3B, TRIM15, ZNF7, FIP1L1, HSD11B1L,
MYL5, RSU1, RHOBTB3, GMPS, SNRNP27, CDH26, MYADML2, STX16-NPEPL1, PDS5B, VTA1, FGFRL1, DNAJB9, INAVA, DEUP1, GGA1, PDIA3, ATN1, WDR90, KIF1A, PVALEF, TOR1A, OPHN1, ZFAT, TTK, RTRAF,
CCNE2, SLC14A1, ZNF185, PIGV, ZNF585B, EIF3H, EIF3J, AATF, RBFOX2, ZNF354B, SPATA16, COX15, USF3, PTMS, DAPK2, C2orf92, DMRTA2, ZSWIM8, CAAP1, UVRAG, ECI2, ANKRD44, LYRM9, TSN, ALAD,
CAPS2, RPL39, OBSCN-AS1, PCED1B, FNBP1L, SLC9B1, ZBTB33, CASTOR3P, NFATC4, LRRC73, GPHN, SMG6, ARHGAP6, PRMT1, ATP6AP1L, AR, PHACTR1, NRSN1, TPK1, URGCP, PTHLH, HS2ST1, GK2, SPATA2, CCDC97,
MOB4, CIAPIN1, FREM1, ATG4C, ITSN2, HEATR1, PDLIM7, WFDC1, AKR1B1, ABCA5, MORC3, MBL2, WASF2, CRY2, ZNF608, STK11, ILK, FNBP1, ZNF311, NTRK2, ATG3, RGL1, DLG5, UBAC2, OFCC1,
ATP2A3, MTRNR2L4, MYPOP, MRFAP1, MORC2, ABCB7, NOXA1, ARHGEF7, CUTC, TRAJ39, PPFIA1, ANG, KCNV1, UFD1, VAMP4, TNC, PHB2, LBR, STRADB, FANCL, EME1, GALNT3, CFAP119, SPAG5, TERF1,
UBE2W, HOOK3, COL25A1, DCTN2, SEPTIN9, RICTOR, FUBP1, DIABLO, AP1G1, TRAF7, BICD1, WIPI2, CNKSR3, WRNIP1, ATG7, PPP1CC, PLEKHA5, INTS4, GFPT1, NEU2, MAK, NDUFB9, CDC26, REDIC1, ANKRD42,
GGCT, SSR1, LCMT1, MVB12B, PSTK, ARL4A, TMEM213, SLC25A3, ZNF230, SGO2, NT5C3A, FANCI, TUB, C11orf71, EPG5, ARMC7, CRYBG1, C21orf58, MYOF, BTF3L4, OTUD7A, NLRC5, ACBD5, CCT7, TMEM131L,
GLA, KCNJ13, ADIG, FAT1, SRPK2, MARK3, RBMS1, ALS2, DAPK1, SNRPD2, TOX2, CACNA1A, PSMC2, BCL2L11, PBX2, SETD9, TIMM50, PPP1R2, GOLM1, PSG11, ZBTB38, MDFIC2, CIDEB, OSBPL10, GALNT1,
EML5, PLA2G6, TMEM214, RDX, RPL41, SIAH1, TSLIG2, NOAZFP, IGHV7-81, ZNF765, MRPS14, RBM12B, MRPS9, LRRC27, NTF4, CADM2, MYL4, INTS8, DDX24, FAF1, MID1IP1, EPB41, FLYWCH1, FAM133B, COG2,
SLC9A6, UROS, SNTB1, TMEM212, KANK1, C1D, YIPF3, EMSY, KARS1, TRAPPC9, TBC1D9B, GIT2, CPEB4, RLN1, MAPK8IP2, FOXD1, FARSB, ANKRD34A, GEN1, ING1, MCF2L, APBA2, SPTLC1, SETD2, WASHC5,
MYCBP2, SFSWAP, HMMR, PPM1L, AKT1, CACUL1, MAFG, MRPS30, CRYGC, RAP2C, CNRIP1, NOP56, OXNAD1, HNRNPA3, B9D1, CUX1, ERV3-1, CHMP4A, OR51E1, MSL1, GRB14, PCDH7, DSG3, FAM161B, MED20,
CHID1, SVOP, B4GALT6, CFTR, FAM237B, SNAP25, SUPT16H, CDC23, INPP5D, NAPA, MAGOHB, FAM234B, PCDHGA12, PHACTR4, TMEM87B, TERT, PECR, EOLA2, AAK1, RBM6, NFAT5, RASL11B, TSC22D2, GTF2B, ARMC1,
SDK1, NSRP1, RWDD1, DTHD1, RGSL1, LRRIQ3, PPCDC, PRKCH, COL1A1, CBLIF, NOS2, ZCCHC14, GNAI3, MAD1L1, TP53RK, MNAT1, ZC4H2, AP3M1, YEATS4, EXT1, CSTF3, TCF7L1, CELA3B, TOR1AIP1, PHKA2,
RAD51B, ZXDB, CORO1C, FKSG49, UTP6, PCDHGB5, GOLIM4, ZNF646, FBXO15, KCTD3, NDRG4, SNRNP40, ZFC3H1, WLS, AHCY, TRIP12, ZMYM4, MRPL49, GSTA4, CNOT4, DHX30, PSIP1, EIF2S3, RNASE11, HSPA1B,
CEP57, HUNK, PTOV1, POLK, CHRNB4, DCLK1, RAPGEF2, MOB2, POLA2, AASDH, LNP1, EVL, H2BC15, BIN2, DNAI1, RTN1, CDKL1, HS6ST3, TBC1D1, KIN, SBDS, BLOC1S1, LTBP3, CLTC, TVP23C,
RBM4, NMB, ARPC5, BIRC3, UTRN, TEX53, NCOR1, TCAIM, DRG2, TRPV6, PLEKHO1, ANAPC15, HDAC6, ELAC2, UBE2V1, STK16, AHCYL2, CRYZL1, CYP51A1, CAPG, CCDC47, NVL, SLC25A16, SLC6A20, PBX3,
PAX9, LUC7L2, CNOT6L, FOXJ1, RNF169, CNOT6, ATP23, INHBA, RBM25, UBE2L3, MTMR10, ITPR1, SEC31B, AMACR, IL12RB2, POLR2I, DUS4L, NFKBIZ, RBM15, STYK1, ACSBG2, CYSRT1, CEMIP2, DEFB121, FAM219A,
NSUN3, PLPP3, PGBD4, HBQ1, DCAF17, UBP1, MMGT1, NUTF2, XPNPEP1, ADAMTS12, NAGK, NTRK3, HNRNPA0, KCNH8, TREM2, IGSF6, STXBP5L, PTK2, GRID1, AKR1D1, TLR5, WASF1, STEEP1, SUPT5H, TMX2,
ITCH, CFAP54, AHSA2P, KTN1, NPTX2, DCN, EGLN3, NUP153, COL8A1, TRAF3IP3, SH2D4A, MPHOSPH8, SGK3, FAM228B, TSPAN19, GMEB2, GNL1, MED30, PCNX4, TMTC1, CCT8, YAE1, EXOC4, CDYL, MLLT3,
IAH1, HIVEP1, ENPP3, EXD3, IAPP, RRN3, KDSR, GATAD2A, GTF3C5, GRK4, WDR12, CYCS, CSRNP3, JCHAIN, GSN, PISD, MTHFD1, ZNF614, AKIP1, NCAPD2, SEC31A, ITPKC, ACOD1, GORASP1, FBXO9,
WASHC3, RUNDC1, EPS8L1, SLC18B1, SIPA1L3, PURA, CYP2A6, SLCO2B1, STK31, PCDHAC2, GPHRB, NGLY1, EXTL3, ST13, IL4R, VPS37B, CCNF, RUNX2, LUC7L3, CCNG1, EFHC1, MARS2, SLC20A2, GIMAP6, ARPIN-AP3S2,
NMRAL1, SLC2A1, NLGN1, COMMD8, GDE1, STRBP, ITGA5, RAPGEF5, TRA2B, CD207, FAM193A, OGT, MCTS1, TXNRD1, IDS, ZNF571, IRGM, PLD3, TIMM23, SORT1, NR2E3, EIF3D, GCLM, HEXA, DPH5,
COX17, PTGES3, NLRP11, MCM10, SECISBP2L, CHMP3, PABPC1, MAPK8, SIGLEC6, TMOD3, FYTTD1, NCAPH, GNB4, SDE2, ERLEC1, LRP1B, ZFP37, ANKUB1, DMD, ZNF782, CERK, CYP2D7, KIF20B, SKAP1, HAGH,
CCDC77, ACAA1, CHEK2, SLC35B4, CADM1, RARRES1, ARHGAP8, ALG11, ZNF654, MARCHF8, ZNF548, ANKRD36C, EXOC1L, STK3, PLCD3, NOL11, HBP1, SVIL, KLHL3, LRR1, SOX6, AK5, NKX3-2, SPATC1L, MUC20,
MYL6, BCR, FARP1, DTNB, TARS2, COPZ1, KSR1, ANAPC1, SHANK1, ARHGEF28, MYH10, LRRC8A, CPM, NGDN, RPGRIP1, GTSF1, LOXL1, MZT2A, ZCWPW2, NOP9, XRCC5, PHKB, ENOPH1, MPPE1, ANKS1B,
SLC25A25, IMMP2L, PCSK6, ERG, HDGF, PPFIBP2, LHFPL1, PDE1B, RPS16, METTL5, COL27A1, ZIC4, DEFA6, PARP8, SREBF2, KIAA0930, C2orf42, RNF11, ZNF267, PRKCZ, AMD1, FTCD, ZMAT5, SERGEF, CCDC127,
SCG2, FGF9, LRRFIP2, SDCCAG8, GAS6, RFESD, BTG2, RFC5, AGMAT, SELENOF, PTPRB, RIOX2, BPTF, STX10, NBPF11, TRIP4, RRM2B, CEMIP, PBLD, RBP5, NEFM, MGAT5, TRIM37, ATP6AP2, SUN3,
BCCIP, ZNF385A, TMEM50A, PRPF4, TRIM33, TOP6BL, PXMP2, ERO1A, NDUFB6, CACTIN, TRAJ56, IQGAP1, ABR, FGL1, TMBIM4, RNF187, PPP2R5C, RAB2A, ABHD3, HSPA1L, SGMS2, NID2, ZNF639, SIRAL2, ARNT,
TSFM, TMLHE, CAD, CREBBP, ACACB, KIFC3, ZNF266, UBE3B, ZNF791, KIF26B, SMG7, RPF2, RPAIN, FAM53C, ABCB5, ADAMTS3, LONRF1, MAPKAP1, RBBP9, KPNB1, SMYD3, FRYL, SPECC1L, BBS10, CST9,
PSMG2, SVIP, NIPA2, ZFYVE19, ICA1L, RPN2, ALDH1A1, DYNC1LI1, PARP2, ZNF41, CTSF, COPS7B, DRC4, HOXA9, UBR2, PRR11, GTF2F2, MCOLN1, CORO2A, CAPN5, FBXO3, MAPKAPK5, RBL2, FAM169A, GVQW3,
EXOSC8, ZNF684, ZNF211, MECOM, MAP4K1, MICALL1, HNRNPUL1, CHCT1, FOXC2, RAE1, OCIAD1, PIGF, CDC45, TUT4, CDC27, ZNF431, CNST, THAP12, TBCE, LEMD1, NUDT12, ATAD3A, SASH1, BNIP1, TTBK2,
MUS81, LONP2, LPCAT2, HECA, POU2F3, MED19, EEF1A1, ST3GAL1, RASSF3, MRPS18C, DLD, UBXN8, CDH17, TAF2, CFAP100, PTPRD, ZNF236, NT5DC4, G3BP1, TTC29, ABI2, ITGBL1, GGA2, DYNC1LI2, MAP4,
KRT7, LRRTM3, RAD21, IGHD3-9, CEP128, BDNF, OSBPL9, ACP3, JAK1, FOCAD, NAPSA, USP54, ETNK2, RETSAT, USP8, NYNRIN, KRT8, PLA2G1B, CENPC, TTC27, PAN2, TERF2IP, PALLD, ERP44, IFT74,
COX8A, TOX3, FBXO33, HARS1, PLIN2, DEGS2, CUL5, NCLN, MYCBP, GMDS, COMMD3-BMI1, KLK10, COPB1, GCDH, DHRSX, C19orf38, FBXL20, INPP4A, DNAJC6, RPH3AL, FAAH, ZNF599, PITX1, GALNT10, PLPP1,
DPY30, ZNRF2, TTC4, BCAT1, PRAF2, CGRRF1, SF3B1, ZNF711, ACP6, DDX25, RPP25L, INPP5F, BDP1, DNAJC24, MBOAT2, ING2, CA10, PIGL, TM9SF1, FKBP1A, PABIR3, ARL17A, NPTN, TSPAN12, TEKT3,
EFCAB11, AMFR, CHSY1, ADCK1, MINK1, RAB27A, MYO18A, SH3TC1, TTLL7, SHROOM3, PNN, LEMD2, CASR, ZNF410, FIS1, AFM, YIPF5, LINS1, TPM1, TSC22D3, C17orf75, UBE2E3, PAIP1, USP32, POLR1A,
ST3GAL3, GNPDA1, SMIM10, MKNK1, ALPK2, ZDHHC4, PHC1, RNF43, PRKN, ENTREP1, LINGO2, GARIN1B, FRRS1L, HNRNPDL, IWS1, CBFA2T3, TOGARAM2, CDK18, SH2D6, NDUFS1, SFMBT1, POLR2J, NIPBL, MNDA, TRIT1,
LYPLA1, DLEU1, FUT8, NCALD, CRYZ, PDE12, UTP18, ARL15, UPK3BL1, LIX1L, DGAT2L6, RDH11, LOC400499, FOXE1, TBC1D4, DOP1A, CDKN1B, FOXP4, ETV5, ATP11B, NSL1, MED13L, SLC9A1, FHL2, FBXO38,
TMIGD3, ATP6V0E2, GARS1, DHFR, NAV3, SIK3, C2CD3, PGBD1, SF3A2, TRIM23, RPA3, ANK2, PPP4R4, SLC2A6, SNX29, SLC16A9, KIFC2, ZNF852, ICE2, TRIM69, RHOQ, HAT1, HIPK3, PTPN2, RS1,
CEP126, MAP3K4, RNASEH1, KANSL1, PTGFR, PRRG3, C5orf63, GNE, CD274, FRAT2, PHF6, NALCN, PRKAA1, VCPKMT, RARB, KPNA2, CYP19A1, IL32, B4GALNT3, ATP13A4, CCL13, PPP2CB, RAB1B, PKHD1L1, CCDC88B,
IL15RA, KAZN, ABTB2, MRPS27, SORBS1, SATB1, HPCAL1, WDR64, FAM217B, QPCT, KAT8, TCP10L, NAP1L1, FHL3, FBXW5, CCDC146, FAM184A, HDLBP, SPIN1, SYNRG, MPP1, DOK6, PTH1R, LPP, MEF2A,
ZNF611, SPATA33, TRAK2, RAB14, ERGIC2, MTPAP, CASP2, NPEPPS, VBP1, RPS6, FNTA, CORO1A, RPL36A-HNRNPH2, VPS25, TMEM258, LHX6, ITGAX, AUP1, ETV6, BTK, YBX3, RIN3, PGS1, FAM76A, PPP1R36,
KANSL3, TOPBP1, RCOR3, PLEKHA7, GAS1, MAT2A, DACT1, CDKN2C, PRKACA, GOLGA8A, RPL18, CLN8, OAT, ZNF35, CFP, FAM111A, COBL, ATXN2, VCL, OXR1, SLC38A5, EPB41L3, MAPKAPK3, BIRC6, MYSM1,
MSH3, LRRC3B, CFAP251, VAC14, CD300LG, STAT6, TMEM201, PHAX, ZNF700, ZXDC, NECAB3, ZBTB34, C15orf40, FRAS1, TMEM229A, CLINT1, HRH1, BBX, RXRG, NTF3, CCDC192, FMNL3, RNF141, CXCL2, SNX14,
MYL2, C7orf25, BLM, DHRS3, LYPLA2, TM6SF2, COX5B, SLC44A1, OCRL, FEN1, UBE2D2, COL4A2, FDX1, CLASRP, CDKL3, MTMR14, LIN7C, PUM1, ZFP91, P3H2, AZI2, TNRC6A, ALG5, SPAG1, ITLN1,
C12orf43, DENND1C, PEX26, ANKRD13C, PCLO, MAP6, TBC1D23, ARSB, COMMD9, B3GNT5, FANCD2, TNPO1, RCHY1, GTF2I, ZNF444, DOCK8, STRN3, R3HDM2, ASB6, ITSN1, RGS10, NR3C1, ASB18, CALM3, WBP1,
TCF4, ZNF45, RPS18, MYO1D, KIAA0586, SCRIB, BIRC5, RBM22, PRKRIP1, CPNE7, AARSD1, IQUB, INO80B, WDR83, TMEM71, USE1, BCL10, UGP2, ZNF292, VTI1A, RPL37A, FDFT1, COX6A1, CNTROB, PSMC6,
MIEF1, TMEM62, NTHL1, SSRP1, MED13, TMPO, SSX2IP, UBR5, ABL1, TAMM41, TSC22D1, GABRG1, FKBP3, AFF1, PFN4, POLR2J3, ZBTB10, VRK3, NIT1, HTRA2, PSCA, CTNNBL1, LUC7L, DTNA, FRMD7,
GMPR2, TSLIG3C, CAP1, UBE2R2, CXXC4, CD46, TIMMDC1, ACTR10, KANSL2, RHPN1, GRHPR, IL6ST, CT83, GMPPA, ZBTB48, MATCAP2, IGF1R, EFHD1, GNAL, POLR1F, HRCT1, KNTC1, SYNPO, RGS22, RBM26,
ARGLU1, AMDHD1, DNAJC4, PJA1, COMMD3, ETS1, FCRLB, EP400, TYW3, UQCRB, KLHL20, GLCCI1, CDH23, ARFRP1, ATP5F1A, TZMP1, PER1, NDUFA5, OSR2, STIMATE, TRIOBP, TP53I11, TRIM16L, TTC23, NEURL4,
JUND, FGF1, SIX4, OFD1, TRIM62, RERE, COPS2, EPM2A, KRR1, BMI1, USP16, DAO, SLC35F3, KATNBL1, KRT80, GARNL3, DDX1, OR1L6, ZCCHC8, S100A2, STK32C, ARNT2, HINT3, THAP5, EEF1B2,
DTX4, MTRNR2L8, SPPL2A, NCOA7, ST6GAL1, CD34, GSTZ1, TERB1, MRNIP, WDR36, ARPIN, FFAR2, ANKRD49, RNF138, RARS1, MUC4, TFB2M, HNRNPU, SF3B4, INO80C, SERPINI2, EMC7, NPRL3, PRMT7, CFAP20,
WDFY3, SEC16B, CDC34, METTL15, CCDC186, LIG4, MNT, RBM39, ZNF324, TMEM69, GOLPH3L, SF3A3, KPNA1, LCT, MAPK6, MRPL3, NELL1, ACRBP, NKIRAS1, HP1BP3, HDAC7, USP40, TRGJP, METAP1D, BRWD3,
ARHGAP24, GRIN2A, TAF5L, DOCK7, CSHL1, MRPS23, BRF1, HARS2, NUB1, ZFP64, ZNF250, NDUFS6, SERPINI1, SSR3, NUP155, PBRM1, ZC3H6, MAP2K5, METTL9, TMSB15B, OLR1, NUP205, TOMM34, SLC30A9, P2RX5,
ATP5F1B, SREBF1, ZNF25, C1orf159, NELFA, MDC1, CTSH, NTAN1, CYTIP, OR2AG1, CEP95, TRPM7, ARHGAP11A, AP3S2, RNH1, FSCN3, NT5DC1, COL4A5, MED10, SNAPC3, TLCD3B, HNRNPC, ZNF16, TFAP2A, DAP3,
SAV1, TASOR2, TF, C1QTNF3, GEMIN8, CROT, ACBD4, RDM1, SAMD12, SRA1, WBP4, LRRC23, EPS15L1, C10orf90, GOSR2, LRRC57, ZNF134, RAB11A, ZNF490, GOLM2, HSDL2, TIMM17B, TMEM41A, ZNF213, TMED4,
FBXO39, HOXA1, FAM193B, HSD17B6, EFCAB7, PAK6, NNT, RCC1, HLCS, CNTRL, RGS9, RPS27, HSF1, USP31, ELAPOR1, NECAP1, TSPAN10, PIWIL2, CRAMP1, IGSF11, BMPR1B, CHMP1A, JAKMIP1, HOXD1, ADNP2,
GABRA6, CEP192, RALA, BTD, GTPBP6, PLK5, TCEANC, SH3RF2, SART1, POLR3A, MICAL2, RAPGEF4, INTS11, CDC20, RALBP1, LETM1, RNF40, GAREM1, CYP2E1, SURF2, RMND1, CCDC12, PSMD9, DAAM1, POLB,
H2BC5, SLC25A51, ATR, POLE2, CTC1, HOMER2, SCUBE2, MPV17, ZNF146, PIK3CA, RNASEH2B, LARP4, SYNPO2, DAW1, HECTD4, COG4, GSDMC, POR, YTHDC1, PHF21A, SDF2, NUDCD1, MOK, SLCO1C1, UPK3A,
CD320, TAF10, ZNF480, CASP8, ODAD3, ANKFY1, CYB5R2, RBKS, SLC16A11, MRTFB, WDR73, ARHGEF37, PDE4A, HMGCR, SORD, WDR75, ATXN7, ACOT9, TEX14, THY1, B4GALT4, KGD4, ARK2C, SLC60A2, RNF111,
ORC2, SLC47A1, CDC123, PIGX, MAP3K21, EFCAB3, AOPEP, DAGLB, NEDD8, IER2, NOS3, SEC62, MOCS3, CDC42EP3, NDUFA8, MUC15, RALGAPA1, AGR2, THAP4, ATP2C2, RBM27, NMT2, NBEAL1, BRMS1, ANP32E,
PEX13, CTDNEP1, CPSF2, UGT3A2, CBX5, DDX39B, SLU7, PLA2G4C, TMEM52B, SYNGAP1, GALNT17, PFN1, POMZP3, DLC1, GSDME, PPARD, EIF4A3, CCNG2, CCDC34, WDHD1, ALDH7A1, LARS1, WDR26, SNTG2, NARF,
CNR1, BOLA1, TTLL5, MELTF, PTDSS2, ZBTB43, CARS2, ARMC10, FAXC, LY6H, LRP2, FAM182B, CWH43, PRR12, HMG20A, SIPA1L1, EFHB, SNAP47, ADAMTS15, DES, LSM8, SP140L, CASP6, TAPT1, DPY19L2,
RYR3, RHOA, TASOR, ANKHD1, SPHK2, CLEC9A, ZNF525, SREK1, SMC4, CRACR2B, ZSCAN12, ABL2, YEATS2, RIMKLB, SH3BGR, PASK, GLYATL1, FBXL5, HSPD1, STX2, DGKD, TMCO1, GPR85, SPTLC2, RGCC,
LPXN, FARP2, GRIK2, EDN1, CPLANE1, G6PD, IPO5, ATP7B, FAM117B, STAT3, TENT4B, EBNA1BP2, TRMT2A, BPNT1, MYLK, HNRNPAB, CYFIP2, NOX4, MAEA, KCND2, BPGM, CDC25C, FBXO32, SULT1A2, TRIO,
EIF2D, TWF1, AKAP13, NUBPL, KITLG, ERBB2, NBPF12, SLC26A2, EML6, RAB10, HAX1, CCDC60, WTAP, ALG8, C6orf52, GYG2, CEP112, KRTAP9-9, C4orf36, RPE, H2AC6, CHCHD7, SSH2, KAT7, PPIH,
GPC2, MAGI2, RPS24, MRPS35, NEDD4L, SLC36A4, ZNF286A, SCRG1, RPRD2, RSAD1, GSPT1, CHD1, PMM2, DLGAP5, KRABD4, WDR31, CHRM2, EFTUD2, SHLD2, PRR14L, LMO7, KIAA1958, TSLIG3B, CR2, DHFR2,
CLASP1, ITGB5, MTMR9, SRPRA, C11orf40, C4orf33, NDUFAF1, CNPY3, ZNF14, DNM1L, SLC35D2, KCNJ2, CXorf66, ANXA7, ZNF440, LOX, PTGES3L, SPAAR, ZNF473, XPNPEP3, VPS37A, CD81, FCGR1BP, MANF, CDC6,
SRBD1, SH3RF1, MFSD1, RAB37, UMPS, FAM217A, BCAR3, RPL27, LGALS8, RANBP2, SULT2B1, SLC66A1, CPLANE2, TARBP2, DDX3X, RTN4, RFPL2, PSMD14, PRPSAP1, RSRC2, ZNF8, TLCD4-RWDD3, NSMCE2, ACVR2A, OMA1,
MRPL42, PRKCSH, CEMP1, MRFAP1L1, C22orf31, TRMT61B, LIMS2, MROH2A, TMEM126A, CREB3L2, RTL10, VIRMA, CHIC1, RFX1, GEMIN5, CACNG6, LGMN, MRPL51, DAXX, WARS1, PAFAH1B1, STAG2, DHX36, CRKL, SPRTN,
ZCCHC10, MBP, PIK3AP1, LSG1, MTF2, GFM2, NIPAL2, VAMP7, ZNF23, PHAF1, KY, CAMKK1, PCDHGB4, GEM, CCL11, ELF2, RTCB, SERPINE2, KLHL9, CNDP2, NET1, HSD11B1, BNC2, CDNF, CHD3,
FOXK1, RTL8A, JMJD4, NECAB2, ADM, STX16, SENP8, RPL14, CNIH4, RBM28, CEP295, EPC1, DEPDC1B, CCDC144NL, TNFAIP3, PNPLA8, CRCP, BAZ1A, NUP214, KCNA7, TRIML2, NFIB, CTTNBP2, TMEM263, RAB4A,
MPHOSPH10, HOMER1, TMEM223, GOLT1A, TBC1D2, CCDC6, KIF3C, GSX2, APIP, MTREX, TLK2, KIF27, ZNF609, ST6GALNAC1, TMEM260, DLST, TRIM35, RND1, EXO5, OGDH, SFI1, AGTR1, RPL11, PHIP, UBE2D4,
USP9X, PEG10, PROCR, ZFAND2A, MRPS31, RPE65, EBF1, NFU1, STON2, SEC23A, PAK1, MFHAS1, TACC2, CDCA7L, CFAP20DC, LRRFIP1, TMX3, COL6A3, RPS29, CPAP, PDE5A, LTO1, ZNF530, HADHA, ANKH,
MFAP3L, UXS1, MAML1, DHCR24, RUVBL1, FYN, DMAC2, ADAMTS19, DAB1, TSG101, DYRK4, CFAP61, SREK1IP1, ZNF827, CDK5R1, DPH3, TMEM163, PIGS, NOA1, SMAP1, ITGB3BP, CAND2, RUFY2, PRPF8, CDK11B,
PGD, MTARC1, IGSF10, ZDHHC16, VPS8, DRC8, CCNL2, MGAT1, HSPA12A, NAA50, C22orf42, AQP3, TMEM200A, RAN, RAB5B, SLK, COTL1, RGS2, IFNA14, INKA2, PLEKHA1, TCF25, JADE2, SKA2, PBX1,
ZFHX2, FRS3, CXCL16, PALS2, ISY1, PYGO2, TIPIN, APCDD1, ODAD2, HAPLN4, MCCC1, KCTD10, C1orf141, RPP14, TSPAN3, NR2C1, ALPG, SUN2, TSC2, SIDT1, TM2D3, CACNA1C, SMUG1, DNAH7, RPS13
